# growth involved in heart morphogenesis (GO:0003241)

Organism: Rattus norvegicus
Source: miEAA, GO Annotations indirect mature

microRNAs (2):
- rno-miR-34a-5p
- rno-miR-34a-3p
